Compound: MPEP
Species: Homo sapiens
Database: Probes & Drugs

Targets (32):
- CYP2C9 (cytochrome P450 family 2 subfamily C member 9): biochemical pActivity 5.0
- MAOA (monoamine oxidase A): biochemical pActivity 5.1
- TGR: biochemical pActivity 4.3
- HDAC6 (histone deacetylase 6): biochemical pActivity 6.32
- PHKA2 (phosphorylase kinase regulatory subunit alpha 2): biochemical pActivity 4.8
- LMNA (lamin A/C): biochemical pActivity 8.66
- GRIN2B (glutamate ionotropic receptor NMDA type subunit 2B): biochemical pActivity 4.75
- KDM4E (lysine demethylase 4E): biochemical pActivity 4.9
- CHRM1 (cholinergic receptor muscarinic 1): biochemical pActivity 4.9
- ALOX15 (arachidonate 15-lipoxygenase): biochemical pActivity 4.4
- PKM (pyruvate kinase M1/2): biochemical pActivity 4.6
- THPO (thrombopoietin): biochemical pActivity 6.0
- MEN1 (menin 1): biochemical pActivity 4.4
- SMN1 (survival of motor neuron 1, telomeric): biochemical pActivity 4.82
- RAB9A (RAB9A, member RAS oncogene family): biochemical pActivity 5.35
- TP53 (tumor protein p53): biochemical pActivity 4.85
- FTL (ferritin light chain): biochemical pActivity 4.4
- GRM4 (glutamate metabotropic receptor 4): allosteric modulator; biochemical pActivity 6.45
- CYP3A4 (cytochrome P450 family 3 subfamily A member 4): biochemical pActivity 5.3
- GRM5 (glutamate metabotropic receptor 5): allosteric modulator; biochemical pActivity 7.55; cellular pActivity 7.97
- CYP2D6 (cytochrome P450 family 2 subfamily D member 6 (gene/pseudogene)): biochemical pActivity 4.4
- HPGD (15-hydroxyprostaglandin dehydrogenase): biochemical pActivity 4.5
- GRM1 (glutamate metabotropic receptor 1): biochemical pActivity 5.98
- AMPC: biochemical pActivity 5.15
- PMP22 (peripheral myelin protein 22): biochemical pActivity 6.32
- KMT2A (lysine methyltransferase 2A): biochemical pActivity 4.4
- ALDH1A1 (aldehyde dehydrogenase 1 family member A1): biochemical pActivity 4.62
- CYP1A2 (cytochrome P450 family 1 subfamily A member 2): biochemical pActivity 6.3
- NPC1 (NPC intracellular cholesterol transporter 1): biochemical pActivity 5.37
- RORC (RAR related orphan receptor C): biochemical pActivity 4.65
- CYP2C19 (cytochrome P450 family 2 subfamily C member 19): biochemical pActivity 5.1
- FFP: biochemical pActivity 4.3
